# hsa-let-7d-5p (part 3 of 4)

Organism: Homo sapiens
Source: DIANA-TarBase v9

Targets supported by HITS-CLIP, PAR-CLIP, continued:
GPATCH2L GPATCH3 GPATCH8 GPCPD1 GPD1L GPD2 GPHN GPN1 GPN2 GPR107 GPR108 GPR137B GPR150 GPR157 GPR158 GPR161 GPR179 GPR180 GPR63 GPR83 GPRC5A GPSM2 GPX4 GPX7 GRAMD1A
GRAMD1B GRAMD2B GRB10 GRB2 GRB7 GREB1 GREB1L GREM1 GREM2 GRHL2 GRIA4 GRID1 GRIN2B GRIN2D GRINA GRK3 GRK4 GRK6 GRN GRSF1 GRWD1 GSK3A GSN GSR GSS
GTF2A1 GTF2B GTF2F1 GTF2IRD1 GTF3A GTF3C1 GTF3C2 GTF3C4 GTPBP1 GTPBP10 GTPBP4 GTSE1 GUCY1A1 GUCY1B1 GXYLT1 GYG1 GYS1 H1-0 H1-4 H2AC17 H2AZ2 H2BC21 H2BC3 H3C1 H3C11
H4C4 H6PD HACD2 HACD3 HACL1 HADHA HAPSTR1 HAS2 HAT1 HAUS2 HBP1 HCCS HCFC1 HCFC2 HDAC1 HDAC10 HDAC3 HDAC5 HDAC6 HDAC7 HDGFL2 HDLBP HEATR1 HEATR5B HEBP2
HECTD2 HECTD4 HEG1 HELB HELLS HELZ HELZ2 HERC1 HERC2 HERPUD1 HES1 HFE HGSNAT HIC2 HIGD2A HIP1 HIP1R HIPK1 HIPK3 HIRA HIVEP1 HIVEP2 HIVEP3 HK1 HK2
HLA-A HLA-B HLA-C HLA-DPA1 HLA-E HLTF HM13 HMBOX1 HMGA1 HMGB1 HMGCS1 HMGN4 HMGXB3 HMGXB4 HMMR HNRNPA0 HNRNPAB HNRNPC HNRNPD HNRNPF HNRNPH2 HNRNPK HNRNPL HNRNPM HNRNPR
HNRNPUL1 HNRNPUL2 HOMER1 HOOK1 HOOK3 HOXA10 HOXB4 HOXB6 HOXB9 HOXC10 HOXC8 HP1BP3 HPCAL1 HR HRH1 HRK HS2ST1 HSD17B10 HSDL1 HSF2 HSP90AA1 HSP90AB1 HSP90B1 HSPA13 HSPA14
HSPA2 HSPA4 HSPA9 HSPB1 HSPB7 HSPBP1 HSPD1 HSPG2 HTATIP2 HTR3B HTR7 HUWE1 HYAL2 HYCC2 IARS1 IARS2 IBTK ICAM1 ICAM5 ICE1 ICE2 ICMT ID3 ID4 IDH1
IDUA IER2 IER3IP1 IER5L IFFO2 IFI16 IFI44L IFIT2 IFITM10 IFNLR1 IFRD1 IFT46 IFT80 IGDCC3 IGDCC4 IGF1R IGF2BP2 IGF2BP3 IGSF3 IGSF9 IGSF9B IKBKB IKZF2 IKZF3 IKZF4
IKZF5 IL10RB IL6R IL6ST ILDR1 ILF3 ILKAP ILRUN IMP4 IMPDH1 INAVA INF2 ING3 INIP INO80 INO80D INPP4B INPP5A INPP5E INPPL1 INSIG1 INSIG2 INSR INTS10 INTS14
INTS5 INTS6 INTS6L INTS7 INTS8 INTS9 INVS IP6K1 IP6K2 IPMK IPO11 IPO13 IPO5 IPO8 IPO9 IQCB1 IQGAP3 IQSEC1 IQSEC2 IRAK1 IRAK2 IRF2BP1 IRF2BP2 IRF2BPL IRF3
IRF4 IRF6 IRGQ IRS2 ISCU ISG20L2 ISOC1 IST1 ITCH ITFG1 ITGA2 ITGA5 ITGA6 ITGA7 ITGAV ITGB3 ITGB8 ITM2A ITM2B ITM2C ITPK1 ITPKB ITPKC ITPR2 ITPR3
ITPRIP ITPRIPL2 ITSN1 ITSN2 JADE1 JADE3 JAG1 JAGN1 JAK1 JAKMIP3 JARID2 JAZF1 JKAMP JMY JOSD1 JPT1 JPT2 JUN JUP KANK2 KANK3 KANSL1 KARS1 KAT5 KAT6B
KAT7 KATNAL1 KAZN KBTBD11 KBTBD2 KBTBD4 KBTBD6 KBTBD7 KBTBD8 KCNH3 KCNK3 KCNK6 KCNK9 KCNMA1 KCNN4 KCNQ2 KCNQ3 KCNS1 KCTD13 KCTD17 KCTD2 KCTD20 KCTD21 KCTD3 KCTD5
KDM1A KDM2B KDM3A KDM3B KDM4A KDM4B KDM5A KDM6B KDM7A KGD4 KHDC4 KHDRBS3 KHNYN KIAA0040 KIAA0232 KIAA0513 KIAA0586 KIAA1217 KIAA1549 KIAA1671 KIF13A KIF18B KIF1B KIF1C KIF20A
KIF21B KIF22 KIF23 KIF2A KIF3A KIF3B KIF3C KIF5B KIFC1 KITLG KLC2 KLF12 KLF16 KLF3 KLF4 KLF6 KLHDC10 KLHDC3 KLHDC8B KLHL11 KLHL15 KLHL18 KLHL20 KLHL24 KLHL26
KLHL28 KLHL36 KLHL42 KLHL5 KLHL6 KLHL8 KLHL9 KLK6 KMT2A KMT5A KMT5B KMT5C KNL1 KNSTRN KNTC1 KPNA1 KPNA3 KPNA4 KPNA6 KPNB1 KRAS KRR1 KRT18 KRT19 KRT7
KRT80 KSR2 KYAT1 L2HGDH L3MBTL2 LAD1 LAMA5 LAMB1 LAMB3 LAMC1 LAMC2 LAMP1 LAMP2 LAMTOR3 LAMTOR5 LANCL1 LAPTM4B LARGE1 LARGE2 LARP1 LARP4B LARS2 LASP1 LAT2 LATS1
LATS2 LCA5L LCLAT1 LCOR LCORL LCP1 LDAF1 LDAH LDB1 LDHA LDLR LDLRAD3 LDLRAP1 LEMD3 LENG8 LETM1 LETMD1 LGALS1 LGALS3 LGALS3BP LGMN LGR4 LHFPL2 LHX6 LIFR
LIG1 LIG3 LIG4 LIMA1 LIMK1 LIN52 LINS1 LIPE LIX1L LLGL1 LLGL2 LMBR1 LMNA LMNB1 LMO4 LMO7 LMTK2 LMX1B LNPEP LNPK LOC112694756 LOC128125816 LOC128125822 LONP2 LONRF1
LONRF2 LOXL2 LPAR2 LPCAT1 LPIN1 LPP LPXN LRCH3 LRFN3 LRFN4 LRIG1 LRIG3 LRP1 LRP10 LRP11 LRP5 LRP6 LRP8 LRPAP1 LRR1 LRRC1 LRRC14 LRRC17 LRRC20 LRRC23
LRRC28 LRRC42 LRRC59 LRRC70 LRRC8A LRRC8B LRRC8D LRSAM1 LSM11 LSM12 LSM6 LSM8 LTA4H LTV1 LUC7L LUC7L2 LUZP1 LY6G5B LYPD3 LYRM4 LYSMD1 LYSMD3 LYST LZTFL1 LZTS2
LZTS3 M6PR MACF1 MACIR MADD MAFG MAG MAGEA1 MAGED1 MAGEF1 MAGI1 MAGT1 MAL2 MALT1 MAML1 MAMLD1 MAN1A1 MAN1A2 MAN2A2 MANBA MAP1B MAP1S MAP2 MAP2K2 MAP2K3
MAP2K4 MAP2K7 MAP3K13 MAP3K14 MAP3K2 MAP3K21 MAP3K3 MAP3K4 MAP3K5 MAP3K6 MAP3K7 MAP3K9 MAP4 MAP4K2 MAP4K4 MAP7D1 MAPK3 MAPK6 MAPK7 MAPK8 MAPK8IP2 MAPK8IP3 MAPKAPK2 MAPKBP1 MAPRE1
MAPRE3 MARCHF3 MARCHF5 MARCHF6 MARCHF7 MARCHF8 MARCHF9 MARCKS MARF1 MARK2 MARK4 MARS2 MARVELD2 MARVELD3 MAST2 MAST3 MAST4 MASTL MAT2A MAT2B MATCAP1 MAU2 MAVS MAZ MB21D2
MBD1 MBD2 MBD3 MBD5 MBNL1 MBNL3 MBOAT1 MBOAT2 MBOAT7 MBTPS1 MBTPS2 MCF2L MCFD2 MCL1 MCM2 MCM3 MCM3AP MCM5 MCM7 MCOLN1 MCTP1 MDC1 MDFIC MDH2 MDM4
MDN1 ME2 MED12L MED14 MED17 MED18 MED19 MED25 MED26 MED28 MEF2A MEF2C MEF2D MEGF9 MELTF MEMO1 MEN1 MEPCE MESD MEST MET METAP2 METRN METTL14 METTL3
METTL6 MEX3B MEX3C MEX3D MFAP1 MFN1 MFN2 MFSD11 MFSD2A MFSD6 MFSD8 MGA MGAT2 MGAT4A MGAT4B MGAT5 MGAT5B MGLL MGME1 MGRN1 MGST2 MIA3 MICAL1 MICAL2 MICAL3
MICALL1 MICB MICU2 MID1IP1 MIDEAS MIEF1 MIEF2 MIEN1 MIER2 MIER3 MINAR1 MINDY2 MINDY4 MINK1 MINPP1 MIOS MIS18BP1 MISP3 MITD1 MKLN1 MKNK1 MKRN1 MKX MLEC MLF2
MLH1 MLH3 MLLT1 MLLT10 MLLT3 MLLT6 MLXIP MMAB MMACHC MMGT1 MMP14 MMRN2 MMS19 MMS22L MMUT MN1 MNT MOAP1 MOB1A MOB4 MOCOS MOGS MON1A MON1B MON2
MORC2 MORF4L1 MOSMO MOSPD2 MOSPD3 MOV10 MPC2 MPEG1 MPHOSPH9 MPLKIP MPP2 MPRIP MPV17 MPV17L2 MPZL1 MPZL3 MRC2 MRI1 MROH1 MRPL17 MRPL23 MRPL24 MRPL30 MRPL38 MRPL4
MRPL41 MRPL42 MRPL47 MRPL48 MRPL9 MRPS11 MRPS12 MRPS16 MRPS17 MRPS18B MRPS23 MRPS25 MRPS27 MRPS31 MRPS34 MRPS9 MRTFA MRTFB MRTO4 MSANTD4 MSANTD7 MSH3 MSH6 MSI2 MSL1
MSMO1 MSN MST1R MTA2 MTAP MTCH1 MTCL2 MTERF3 MTF1 MTF2 MTFR1L MTG2 MTHFD1L MTHFD2 MTHFR MTMR11 MTMR12 MTMR2 MTMR3 MTMR4 MTMR6 MTOR MTPN MTR MTSS2
MTUS1 MTX1 MTX3 MUC13 MUC16 MUC3A MUC5AC MVD MVK MXI1 MXRA7 MYADM MYBBP1A MYBL1 MYBPC3 MYCBP MYD88 MYG1 MYH10 MYH9 MYL12B MYNN MYO10 MYO18A MYO19
MYO1B MYO1C MYO1D MYO1F MYO5A MYO5B MYO9A MYO9B MYOF MYPN MYRF MYSM1 MZT2B N4BP2L2 N4BP3 NAA15 NAA25 NAA30 NAA38 NAA50 NAA60 NAB1 NACC1 NACC2 NADK
NAGA NAGK NAGLU NANS NAP1L1 NAP1L4 NAPA NAPB NARS1 NARS2 NAV1 NBEA NBN NBR1 NCAPG2 NCAPH NCBP1 NCBP2 NCBP3 NCDN NCEH1 NCK2 NCKAP5L NCKIPSD NCOA1
NCOA2 NCOA3 NCOA5 NCOA6 NCOA7 NCOR1 NCOR2 NCS1 NDC1 NDC80 NDEL1 NDFIP1 NDFIP2 NDRG1 NDRG3 NDST1 NDUFA11 NDUFA3 NDUFA6 NDUFA7 NDUFA9 NDUFAF3 NDUFB11 NDUFB8 NDUFS1
NDUFV1 NECAP1 NECAP2 NECTIN1 NECTIN2 NECTIN4 NEDD4L NEDD8 NEK4 NEK7 NEK9 NELFCD NELFE NEMP1 NES NET1 NETO2 NEURL4 NF2 NFASC NFATC2 NFATC2IP NFATC3 NFATC4 NFE2L2
NFE2L3 NFIA NFIB NFIC NFIX NFKB1 NFKBIB NFKBIZ NFS1 NFYB NHERF1 NHLRC3 NHS NIF3L1 NIFK NIN NIPA1 NIPBL NIPSNAP2 NISCH NIT1 NKAP NKAPD1 NKIRAS1 NKRF
NKTR NKX3-1 NLE1 NLGN1 NLK NLN NLRC5 NLRP1 NLRP2 NLRX1 NME4 NME6 NMNAT1 NMT1 NNMT NNT NOC2L NOC3L NOC4L NOD1 NOL11 NOL6 NOL8 NOL9 NOMO1
NONO NOP10 NOP2 NOP56 NOP9 NOTCH1 NOTCH2 NOTCH3 NOVA2 NPAS2 NPAT NPC1 NPC2 NPEPL1 NPHP3 NPNT NPTN NR1D1 NR2C2 NR2F2 NR2F6 NR3C1 NR4A1 NR4A2 NR5A2
NRARP NRAS NRBP2 NRDE2 NRF1 NRG3 NRGN NRIP1 NRM NRP1 NRP2 NRTN NRXN1 NSD1 NSD2 NSD3 NSDHL NSF NSUN4 NT5C2 NT5C3B NT5DC2 NT5E NTRK2 NUAK1
NUAK2 NUBP1 NUCB1 NUDT12 NUDT16 NUDT16L1 NUDT19 NUDT21 NUDT3 NUDT4 NUDT5 NUMA1 NUMB NUMBL NUP133 NUP155 NUP160 NUP188 NUP205 NUP210 NUP35 NUP54 NUP58 NUP62 NUP62CL
NUP85 NUP88 NUP93 NUP98 NUSAP1 NXF1 NXPH4 NYNRIN OAS3 OAT OCRL ODC1 ODF2 ODR4 OGA OGDH OGFOD1 OGFRL1 OGT OLFM1 OLFM2 OLIG2 OLR1 ONECUT2 ONECUT3
OPA1 OPLAH ORC3 ORC4 ORC5 ORMDL1 ORMDL2 ORMDL3 OS9 OSBP OSBPL11 OSBPL3 OSBPL6 OSBPL8 OSGIN2 OSMR OSTF1 OTUB1 OTUD1 OTUD3 OTUD5 OTUD6B OTUD7B OTULIN OTX1
OXA1L OXCT1 P2RX5 P3H1 P4HA2 PAAF1 PABIR2 PABPN1 PACC1 PACS1 PACSIN2 PAF1 PAFAH1B1 PAFAH2 PAG1 PAK2 PAK4 PAK6 PALLD PALM2AKAP2 PALM3 PALS1 PAM PAN2 PANK2
PANX1 PANX2 PAPOLG PAQR3 PAQR4 PAQR7 PAQR8 PARD3 PARG PARM1 PARP12 PARP14 PARP2 PARP6 PARP9 PARPBP PARVA PATJ PATZ1 PAWR PAX9 PBRM1 PBX1 PBX2 PCBD1
PCBP2 PCDH1 PCDH18 PCDHA9 PCDHB15 PCDHGA1 PCDHGA12 PCDHGB5 PCDHGC3 PCGF1 PCGF2 PCGF3 PCGF5 PCIF1 PCM1 PCMTD1 PCNA PCNP PCNX1 PCNX2 PCNX3 PCNX4 PCSK7 PCSK9 PCYOX1
PDAP1 PDCD10 PDCD11 PDCD4 PDCD7 PDE2A PDE3A PDE4A PDE4B PDE5A PDE7B PDGFRB PDHA1 PDHB PDHX PDIA3 PDIA4 PDIA6 PDK2 PDLIM1 PDPK1 PDPR PDSS1 PDZD8 PEA15
PEAK1 PEBP1 PEDS1 PEG10 PELI1 PELO PELP1 PEMT PEPD PER1 PERP PES1 PET100 PEX1 PEX13 PEX19 PEX2 PEX26 PFAS PFDN1 PFKFB2 PFKFB4 PFKL PFKM PFKP
PFN1 PGAM1 PGAM5 PGAP1 PGAP2 PGAP4 PGAP6 PGBD4 PGD PGK1 PGM1 PGM2L1 PGPEP1 PGRMC1 PGRMC2 PGS1 PHACTR2 PHACTR4 PHAF1 PHB1 PHB2 PHF10 PHF20 PHF21A PHF8
PHGDH PHIP PHKA2 PHKB PHLDB1 PHLDB2 PHLPP1 PHLPP2 PHRF1 PHTF2 PI4KA PI4KB PIAS1 PIAS4 PIEZO1 PIGA PIGB PIGBOS1 PIGM PIGN PIGP PIGQ PIGS PIGT PIGU
PIGV PIK3C2B PIK3CA PIK3R1 PIK3R2 PIK3R4 PIKFYVE PIM2 PIM3 PINK1 PIP4K2A PIP4K2B PIP4K2C PIP4P2 PIP5K1A PIP5K1C PITPNC1 PITPNM1 PITPNM2 PITPNM3 PITRM1 PJA2 PKD1 PKD2 PKM
PKMYT1 PKN2 PKP1 PKP3 PKP4 PLA1A PLA2G12A PLA2G15 PLA2G4A PLA2G6 PLAG1 PLAGL1 PLAGL2 PLAUR PLBD2 PLCB1 PLCB3 PLCD3 PLCXD1 PLCXD2 PLD1 PLD3 PLEKHA1 PLEKHA2 PLEKHA3
PLEKHA6 PLEKHA7 PLEKHA8 PLEKHF2 PLEKHG2 PLEKHG3 PLEKHG4 PLEKHG5 PLEKHG6 PLEKHH3 PLEKHM1 PLEKHM2 PLEKHM3 PLEKHO1 PLIN3 PLK4 PLOD3 PLPP5 PLSCR3 PLXDC2 PLXNA1 PLXNA3 PLXNB1 PLXNB2 PLXNB3
PLXNC1 PM20D2 PMAIP1 PMEPA1 PMPCB PNISR PNMA1 PNN PNP PNRC1 POC1B-GALNT4 PODXL POFUT2 POFUT3 POGK POGLUT3 POGZ POLD1 POLD2 POLE2 POLE3 POLE4 POLH POLQ POLR1A
POLR1E POLR1G POLR2D POLR2H POLR3B POLR3D POLR3E POLR3H POLRMT POM121 POM121C POMK POMT1 PON2 POU2F1 POU6F1 PPAN-P2RY11 PPARA PPARD PPARG PPARGC1B PPFIA1 PPFIBP1 PPIL2 PPIL4
PPIP5K2 PPM1A PPM1D PPM1F PPM1H PPM1K PPME1 PPP1CB PPP1R10 PPP1R11 PPP1R12A PPP1R12B PPP1R13B PPP1R13L PPP1R15A PPP1R15B PPP1R18 PPP1R2 PPP1R21 PPP1R3B PPP1R8 PPP1R9A PPP1R9B PPP2CA PPP2CB
PPP2R1A PPP2R1B PPP2R2A PPP2R2C PPP3CA PPP3CB PPP3CC PPP4C PPP4R1 PPP4R2 PPP4R3A PPP5C PPP6C PPP6R1 PPP6R3 PPRC1 PPT2 PPTC7 PPWD1 PRADC1 PRAF2 PRAG1 PRC1 PRCP PRDM1
PRDM16 PRDM2 PRDX1 PRDX6 PREB PREPL PRKAA2 PRKAB1 PRKAB2 PRKACB PRKAG1 PRKAR1B PRKAR2A PRKAR2B PRKCA PRKCE PRKCSH PRKDC PRLR PRMT1 PRMT2IP PRNP PROSER1 PROSER3 PRP4K
PRPF19 PRPF31 PRPF38B PRPF39 PRPF4 PRPF40A PRPS1 PRPSAP1 PRR11 PRR12 PRR13 PRR14L PRR36 PRR5-ARHGAP8 PRRC1 PRRC2A PRRC2C PRRG4 PRSS12 PRSS22 PRSS8 PRTG PRUNE1 PSAP PSD3
PSEN1 PSEN2 PSENEN PSKH1 PSMA2 PSMA4 PSMA7 PSMB4 PSMB7 PSMC2 PSMC3IP PSMC5 PSMD1 PSMD11 PSMD12 PSMD14 PSMD3 PSMD6 PSME3 PSME4 PSMG2 PSRC1 PTAR1 PTBP1 PTBP2
PTBP3 PTCD1 PTCD3 PTCH1 PTEN PTER PTGER3 PTGFRN PTGR2 PTGR3 PTGS2 PTHLH PTK2 PTK2B PTP4A2 PTPA PTPN1 PTPN12 PTPN14 PTPN18 PTPN21 PTPN23 PTPN3 PTPN4 PTPN9
PTPRF PTPRJ PTPRK PTPRU PTRHD1 PTTG1 PUF60 PUM1 PUM2 PURB PUS1 PVR PWP1 PWP2 PWWP2A PXDN PYGL PYGO1 PYGO2 PYROXD1 QKI QRICH1 QSER1 R3HDM1 R3HDM4
RAB10 RAB11B RAB11FIP1 RAB11FIP2 RAB11FIP3 RAB12 RAB1A RAB1B RAB21 RAB25 RAB29 RAB30 RAB31 RAB36 RAB39A RAB3B RAB3GAP1 RAB3IP RAB40C RAB4A RAB4B RAB5B RAB5IF RAB7A RAB8B
RABEP1 RABGAP1 RABGAP1L RABGEF1 RABGGTB RABIF RABL3 RABL6 RACGAP1 RACK1 RAD21 RAD23A RAD50 RAD54B RAD54L2 RAF1 RAI1 RALBP1 RALGAPA1 RALGAPB RALGDS RALGPS2 RALY RANBP10 RANBP2
RANBP3 RANGAP1 RAP1GAP2 RAP1GDS1 RAPGEF1 RAPGEF6 RAPH1 RARA RARG RASA1 RASA2 RASAL2 RASIP1 RASL10B RASSF2 RASSF3 RASSF5 RAVER1 RB1CC1 RBAK RBBP4 RBBP5 RBCK1 RBL1 RBM10
RBM12 RBM12B RBM14 RBM15 RBM15B RBM19 RBM22 RBM23 RBM24 RBM25 RBM26 RBM27 RBM28 RBM3 RBM38 RBM4 RBM47 RBM48 RBM4B RBMS1 RBPJ RBSN RBX1 RC3H1 RC3H2
RCBTB1 RCC1 RCC1L RCN2 RCOR1 RCOR2 RCOR3 RDH10 REC8 RECK RECQL5 REEP3 REEP4 REL RELA RELB RELCH RELN REPIN1 RERE RESF1 RET RETREG3 RETSAT RFC1
RFFL RFT1 RFTN1 RFWD3 RFX1 RFX5 RFX7 RGL1 RGL2 RGMB RGS16 RGS3 RHBDD3 RHBDF1 RHBDF2 RHOA RHOB RHOBTB2 RHOC RHOG RHOT1 RHOT2 RHPN2 RIC1 RIC8A
RICTOR RIF1 RIMKLA RIMS2 RINT1 RIPK2 RLF RLIG1 RLIM RMC1 RMDN1 RMDN3 RMND5A RMND5B RMP24 RNASEH2B RNASEK RNF10 RNF103 RNF11 RNF114 RNF123 RNF13 RNF130 RNF138
RNF139 RNF144B RNF149 RNF157 RNF167 RNF168 RNF169 RNF19A RNF19B RNF20 RNF213 RNF216 RNF217 RNF220 RNF24 RNF25 RNF26 RNF31 RNF4 RNF41 RNF44 RNF5 RNFT2 RNH1 RNMT
RNPEPL1 RO60 ROCK1 ROCK2 ROGDI ROMO1 RORA RPA1 RPAP1 RPAP2 RPAP3 RPE RPF1 RPH3AL RPL11 RPL13 RPL35A RPL36 RPL37 RPL38 RPL7L1 RPL8 RPLP1 RPN1 RPP14
RPP25L RPRD2 RPS19 RPS24 RPS5 RPS6 RPS6KA4 RPS6KA5 RPS6KC1 RPS8 RPTOR RPUSD3 RRAGC RRAGD RRBP1 RREB1 RRM1 RRM2 RRM2B RRP12 RRP15 RRP1B RSAD1 RSBN1 RSBN1L
RSF1 RSL1D1 RSPH3 RSU1 RTL6 RTL8C RTN3 RTN4 RTN4RL1 RTN4RL2 RTTN RUBCN RUFY2 RUFY3 RUNDC1 RUNX2 RUSC1 RUSC2 RUSF1 RXRB RYBP S100A16 S100A2 S100PBP S1PR3
SACK1D SACK1G SACK1H SACM1L SACS SAE1 SALL1 SALL3 SAMD4B SAMD8 SAP130 SAP18 SAP30BP SAP30L SAR1A SAR1B SARAF SATB1 SAV1 SBDS SBF2 SBNO1 SBNO2 SC5D SCAF11
SCAF4 SCAI SCAMP1 SCAMP2 SCAMP3 SCAMP5 SCAP SCARA3 SCARB2 SCD5 SCG2 SCMH1 SCML1 SCML2 SCO1 SCRIB SCRN1 SCYL1 SCYL2 SCYL3 SDC2 SDC3 SDC4 SDCBP SDHAF2
SDR42E1 SEC11A SEC14L1 SEC22A SEC23A SEC23B SEC23IP SEC24A SEC24B SEC24C SEC24D SEC31A SEC61A1 SEC61A2 SEC62 SEC63 SEH1L SEL1L SEL1L3 SELENOK SELENON SELENOW SELPLG SEMA3F SEMA4G
SEMA5A SEMA6A SEMA6D SENP3 SENP5 SENP6 SEPHS2 SEPTIN10 SEPTIN2 SEPTIN3 SEPTIN5 SEPTIN9 SERAC1 SERINC2 SERINC3 SERINC5 SERP1 SERPINB9 SERPINE1 SERPINE2 SERPINH1 SERTAD1 SERTAD3 SESN1 SESN3
SESTD1 SET SETD1A SETD1B SETD2 SETD5 SETD6 SEZ6L2 SF1 SF3A1 SF3A2 SF3A3 SF3B2 SF3B3 SF3B5 SFN SFXN2 SGK1 SGK3 SGMS1 SGO1 SGO2 SGPL1 SGPP1 SGSM2
SGTA SH2B3 SH2D4A SH3BGRL SH3BGRL2 SH3BP2 SH3BP4 SH3BP5L SH3GL2 SH3GLB1 SH3GLB2 SH3KBP1 SH3RF1 SH3TC1 SHANK1 SHANK2 SHANK3 SHARPIN SHC1 SHH SHOC2 SHPK SHROOM3 SHTN1 SIAH1
SIDT1 SIDT2 SIK2 SIK3 SIM2 SIMC1 SIN3A SIN3B SIPA1 SIPA1L1 SIPA1L2 SIPA1L3 SIRPA SIRT1 SIRT2 SIRT5 SIX5 SKA2 SKIC2 SKIDA1 SKIL SKP1 SLAIN2 SLC11A2 SLC12A6
SLC12A7 SLC15A4 SLC16A1 SLC16A13 SLC16A2 SLC16A4 SLC16A7 SLC16A9 SLC17A5 SLC19A1 SLC19A2 SLC20A1 SLC22A17 SLC22A23 SLC22A3 SLC25A1 SLC25A15 SLC25A19 SLC25A23 SLC25A28 SLC25A3 SLC25A32 SLC25A37 SLC25A38 SLC25A39
SLC25A4 SLC25A40 SLC25A44 SLC25A46 SLC25A5 SLC25A6 SLC26A2 SLC27A3 SLC27A4 SLC29A1 SLC29A2 SLC2A1 SLC2A13 SLC2A3 SLC30A1 SLC30A4 SLC30A7 SLC30A9 SLC31A1 SLC33A1 SLC35A2 SLC35A4 SLC35A5 SLC35B1 SLC35B2
SLC35B4 SLC35C1 SLC35D4 SLC35E1 SLC35E2B SLC35F2 SLC35F3 SLC35F6 SLC35H1 SLC36A1 SLC37A1 SLC37A3 SLC38A1 SLC38A12 SLC38A2 SLC38A5 SLC38A7 SLC38A9 SLC39A1 SLC39A10 SLC39A14 SLC39A3 SLC39A9 SLC3A2 SLC41A1
SLC41A2 SLC43A1 SLC43A2 SLC43A3 SLC44A2 SLC45A3 SLC45A4 SLC46A1 SLC4A1AP SLC4A2 SLC50A1 SLC52A2 SLC52A3 SLC5A3 SLC5A6 SLC61A1 SLC66A3 SLC68A1 SLC6A17 SLC6A6 SLC6A8 SLC6A9 SLC71A1 SLC71A2 SLC75A1
SLC7A1 SLC7A11 SLC7A6 SLC9A1 SLC9A6 SLC9A7 SLC9D1 SLCO5A1 SLF2 SLFN5 SLIT3 SLITRK5 SLK SLMAP SLX1A SLX1B SMAD2 SMAD3 SMAD4 SMAD5 SMAD6 SMAP1 SMAP2 SMARCA2 SMARCA4
SMARCAD1 SMARCD2 SMARCD3 SMARCE1 SMC2 SMC4 SMG1 SMG5 SMG6 SMG7 SMG8 SMG9 SMIM13 SMIM15 SMNDC1 SMO SMPDL3A SMU1 SNAI2 SNAP23 SNAP29 SNAP47 SNAPC1 SNN SNRNP200
SNRNP40 SNRNP48 SNRNP70 SNRPB SNRPB2 SNRPC SNRPD1 SNTB2 SNU13 SNX1 SNX11 SNX12 SNX17 SNX2 SNX25 SNX4 SNX5 SOAT1 SOCS3 SOCS4 SOCS5 SOCS6 SOCS7 SORBS1 SORL1
SOS1 SOS2 SOX11 SOX12 SOX13 SOX4 SOX5 SOX9 SP1 SP2 SP3 SP4 SPAG9 SPART SPATA13 SPATA2 SPATA20 SPATA6 SPATA7 SPCS3 SPDEF SPECC1L SPEN SPG11 SPICE1
SPIDR SPIN1 SPIN4 SPINDOC SPINT1 SPIRE1 SPNS1 SPON2 SPOPL SPR SPRED1 SPRED2 SPRING1 SPRY1 SPRY4 SPRYD3 SPRYD4 SPRYD7 SPTAN1 SPTBN1 SPTBN2 SPTLC1 SPTLC2 SPTSSA SPTSSB
SRCAP SRCIN1 SRD5A1 SREBF1 SREBF2 SREK1 SREK1IP1 SRF SRGAP1 SRGAP2 SRGN SRP14 SRP68 SRP72 SRP9 SRPRA SRPRB SRRM2 SRRM3 SRRT SRSF1 SRSF10 SRSF11 SRSF2 SRSF7
SRSF8 SRSF9 SS18 SS18L1 SSB SSBP2 SSBP3 SSH2 SSH3 SSR3 SSRP1 SSTR2 SSX2IP ST14 ST3GAL1 ST6GALNAC4 ST8SIA4 STARD13 STARD3 STARD3NL STARD4 STARD7 STARD8 STAT1 STAT3
STAU1 STBD1 STC2 STEAP2 STEAP3 STIL STIM1 STIMATE STIP1 STK10 STK17A STK17B STK24 STK25 STK35 STK4 STK40 STMN1 STOM STOML2 STON2 STRAP STRIP2 STRN STRN3
STT3A STX16 STX17 STX3 STX6 STXBP1 STYXL1 SUCLG2 SUCO SUDS3 SUGP2 SUGT1 SULF2 SULT4A1 SUN2 SUOX SUPT4H1 SUPT5H SUPT6H SUPV3L1 SURF4 SUSD6 SUV39H2 SV2A SVIL
SYAP1 SYMPK SYNCRIP SYNE1 SYNE4 SYNGAP1 SYNJ1 SYNJ2 SYNJ2BP SYNM SYNPO SYNRG SYT7 SYTL1 SZT2 TAB3 TACC1 TACC2 TADA1 TADA2B TAF10 TAF15 TAF1B TAF3 TAF5L
TAF6 TAF8 TAF9B TAGLN2 TANC2 TAOK1 TAOK2 TAOK3 TARBP2 TARDBP TASOR TASOR2 TAX1BP1 TAX1BP3 TBC1D13 TBC1D14 TBC1D16 TBC1D17 TBC1D20 TBC1D24 TBC1D2B TBC1D9B TBCB TBCC TBCD
TBCK TBL1XR1 TBL3 TBP TBPL1 TBR1 TCEA1 TCEAL8 TCERG1 TCF12 TCF25 TCF3 TCF4 TCF7L1 TCF7L2 TCN2 TCOF1 TCP1 TCTA TCTN3 TDP1 TDRKH TEAD1 TEAD4 TENM4
TENT2 TENT4B TENT5B TEP1 TERF2IP TESK1 TET2 TEX10 TEX2 TFAM TFAP2A TFAP2C TFCP2 TFDP1 TFDP2 TFE3 TFEB TFG TFRC TG TGFBI TGFBR1 TGFBR2 TGFBR3 TGFBRAP1
TGIF1 TGM1 TGOLN2 THADA THAP11 THAP7 THBS3 THEM6 THG1L THOC2 THOC5 THRA THSD4 THUMPD3 TIA1 TIAM1 TICAM1 TICRR TIGAR TIMELESS TIMM10B TIMM17A TIMM22 TIMM50 TIMM8A
TIMP3 TINAGL1 TIPARP TIPE1 TJP3 TK1 TK2 TKT TLCD1 TLE1 TLE3 TLE4 TLE5 TLK1 TLL1 TLN1 TM2D2 TM4SF1 TM6SF2 TM7SF3 TM9SF2 TM9SF3 TM9SF4 TMBIM6 TMC4
TMC6 TMCO4 TMCO6 TMED10 TMED2 TMED4 TMED5 TMED7 TMED8 TMED9 TMEFF1 TMEM101 TMEM109 TMEM11 TMEM126A TMEM127 TMEM131L TMEM132A TMEM138 TMEM145 TMEM14C TMEM151A TMEM154 TMEM161A TMEM161B
TMEM164 TMEM167B TMEM168 TMEM170A TMEM179B TMEM181 TMEM184A TMEM184B TMEM192 TMEM201 TMEM205 TMEM209 TMEM243 TMEM245 TMEM248 TMEM25 TMEM250 TMEM259 TMEM263 TMEM268 TMEM35B TMEM38A TMEM38B TMEM39A TMEM41A
TMEM41B TMEM43 TMEM50A TMEM50B TMEM54 TMEM59 TMEM60 TMEM63A TMEM63B TMEM87A TMEM9 TMEM97 TMEM9B TMF1 TMOD2 TMPO TMPPE TMT1A TMTC3 TMTC4 TMUB1 TMX1 TMX2 TMX3 TMX4
TNC TNF TNFAIP1 TNFAIP3 TNFRSF11A TNFRSF12A TNFRSF1B TNFRSF21 TNFSF10 TNIK TNK2 TNKS2 TNPO1 TNPO2 TNPO3 TNRC18 TNRC6B TNRC6C TNS1 TNS2 TNS3 TOB1 TOB2 TOGARAM1 TOLLIP
TOM1 TOM1L1 TOMM20 TOMM6 TOMM70 TOP1 TOP2A TOPBP1 TOPORS TOR1A TOR1AIP2 TOX2 TOX4 TP53BP1 TP53BP2 TP53INP1 TP53INP2 TP63 TPBG TPCN1 TPD52L2 TPI1 TPM3 TPM4 TPP1
TPPP TPR TPRG1L TPT1 TRADD TRAF4 TRAF6 TRAF7 TRAFD1 TRAK1 TRAK2 TRAM2 TRANK1 TRAPPC10 TRAPPC12 TRAPPC13 TRAPPC14 TRAPPC2L TRAPPC3 TRAPPC9 TRIM11 TRIM21 TRIM24 TRIM25 TRIM27
TRIM28 TRIM32 TRIM33 TRIM36 TRIM37 TRIM38 TRIM41 TRIM44 TRIM47 TRIM56 TRIM62 TRIM71 TRIM8 TRIO TRIP10 TRIP11 TRIR TRMT10A TRMT10C TRMT13 TRMT2A TRMT5 TROAP TRPC4AP TRPM4
TRPM7 TRPS1 TRUB2 TSC1 TSC2 TSC22D1 TSC22D3 TSEN34 TSG101 TSHZ1 TSKU TSLIG2 TSLIG3B TSN TSPAN1 TSPAN14 TSPAN15 TSPAN17 TSPAN18 TSPYL1 TSPYL2 TSPYL4 TSPYL5 TSR1 TSR2
TST TTBK2 TTC14 TTC19 TTC3 TTC9C TTF2 TTI1 TTK TTLL12 TTLL4 TTLL5 TTLL7 TTN TTPAL TUB TUBA1A TUBA4A TUBB TUBB2A TUBB4A TUBG1 TUBGCP2 TUBGCP3 TUBGCP4
TUBGCP6 TUFT1 TULP4 TUT1 TUT4 TWSG1 TXLNA TXLNG TXN2 TXNDC11 TXNDC12 TXNDC5 TXNL4A TXNL4B TXNRD1 TYK2 U2AF1 U2AF2 UBA1 UBA2 UBA3 UBA52 UBA6 UBAC2 UBAP1
UBAP2 UBAP2L UBE2A UBE2B UBE2D1 UBE2D2 UBE2D3 UBE2E1 UBE2G1 UBE2G2 UBE2H UBE2I UBE2K UBE2M UBE2O UBE2Q1 UBE2R2 UBE2W UBE3A UBE3B UBE4A UBFD1 UBL4A UBL5 UBL7
UBLCP1 UBN1 UBP1 UBQLN2 UBQLN4 UBR2 UBR3 UBR5 UBR7 UBTD2 UBTF UBXN1 UBXN4 UBXN7 UBXN8 UCK2 UCP2 UEVLD UFL1 UFSP2 UGCG UGP2 UGT8 UHRF1 UHRF2
UIMC1 ULK1 ULK2 ULK4 UMPS UNC119 UNC119B UNC13A UNC13B UNC5B UNC93B1 UNK UPF2 UQCC1 UQCR10 UQCR11 UQCRC1 UQCRFS1 URB1 URB2 URGCP-MRPS24 URM1 USF1 USF2 USF3
USP1 USP11 USP12 USP14 USP21 USP22 USP25 USP3 USP30 USP31 USP33 USP34 USP36 USP37 USP38 USP4 USP40 USP42 USP46 USP47 USP54 USP6NL USP7 USP9X UTP15
UTP18 UTP20 UTP25 UTP3 VAC14 VAMP2 VAMP3 VAMP7 VAMP8 VANGL1 VANGL2 VAPA VAPB VARS1 VASH1 VAT1 VAV2 VCPIP1 VDR VIPAS39 VIPR1 VIRMA VKORC1 VKORC1L1 VLDLR
VMP1 VPS11 VPS13B VPS13D VPS18 VPS25 VPS26B VPS37A VPS37B VPS37C VPS39 VPS41 VPS4A VPS53 VPS54 VPS72 VPS8 VSIG10 VTI1B WAC WAPL WARS1 WASF1 WASF2 WASHC5
WBP1 WBP11 WBP1L WBP2 WDFY1 WDFY2 WDFY3 WDR1 WDR20 WDR26 WDR3 WDR33 WDR37 WDR43 WDR44 WDR47 WDR48 WDR59 WDR6 WDR62 WDR73 WDR76 WDR77 WDR81 WDR89
WEE1 WFS1 WHAMM WIPF1 WIPF2 WIPI1 WIPI2 WIZ WLS WNK1 WNK2 WNT9A WRAP53 WRAP73 WRNIP1 WWC1 WWC3 WWP1 WWP2 WWTR1 XBP1 XIAP XPNPEP1 XPNPEP3 XPO1
XPO5 XPO6 XPO7 XPOT XPR1 XRCC2 XRCC5 XRCC6 XRN1 XYLT1 YAF2 YAP1 YBX3 YEATS2 YES1 YIF1B YIPF2 YIPF3 YIPF6 YJU2 YKT6 YLPM1 YME1L1 YTHDC1 YTHDF1
YTHDF2 YTHDF3 YWHAB YWHAE YWHAH YWHAZ YY1 YY1AP1 ZBED3 ZBED4 ZBED8L ZBTB10 ZBTB11 ZBTB2 ZBTB20 ZBTB21 ZBTB22 ZBTB24 ZBTB26 ZBTB33 ZBTB34 ZBTB4 ZBTB41 ZBTB42 ZBTB44
ZBTB5 ZBTB6 ZBTB7A ZBTB7B ZBTB8A ZC3H12A ZC3H12C ZC3H13 ZC3H14 ZC3H4 ZC3H6 ZC3H7B ZCCHC14 ZCCHC17 ZCCHC2 ZCCHC24 ZCCHC3 ZCCHC8 ZCCHC9 ZDHHC12 ZDHHC16 ZDHHC18 ZDHHC2 ZDHHC23 ZDHHC3
ZDHHC4 ZDHHC5 ZDHHC8 ZDHHC9 ZER1 ZFAND4 ZFAND5 ZFC3H1 ZFHX2 ZFHX3 ZFHX4 ZFP36L2 ZFP41 ZFP64 ZFP91 ZFPL1 ZFR ZFTA ZFX ZFYVE16 ZFYVE21 ZFYVE26 ZFYVE9 ZGRF1 ZHX2
ZHX3 ZIC2 ZIC5 ZKSCAN1 ZKSCAN2 ZMIZ1 ZMIZ2 ZMPSTE24 ZMYM2 ZMYM3 ZMYM4 ZMYND11 ZMYND8 ZNF106 ZNF12 ZNF121 ZNF138 ZNF142 ZNF143 ZNF146 ZNF148 ZNF17 ZNF200 ZNF207 ZNF219
ZNF22 ZNF24 ZNF253 ZNF254 ZNF257 ZNF260 ZNF264 ZNF267 ZNF268 ZNF280B ZNF280C ZNF292 ZNF3 ZNF318 ZNF331 ZNF335 ZNF341 ZNF354B ZNF362 ZNF382 ZNF385A ZNF398 ZNF407 ZNF41 ZNF410
ZNF416 ZNF425 ZNF426 ZNF436 ZNF445 ZNF451 ZNF460 ZNF462 ZNF469 ZNF48 ZNF483 ZNF496 ZNF503 ZNF507 ZNF512 ZNF512B ZNF516 ZNF530 ZNF532 ZNF543 ZNF548 ZNF557 ZNF558 ZNF562 ZNF567
ZNF57 ZNF570 ZNF574 ZNF579 ZNF585A ZNF585B ZNF592 ZNF598 ZNF609 ZNF618 ZNF619 ZNF620 ZNF623 ZNF626 ZNF628 ZNF629 ZNF638 ZNF639 ZNF644 ZNF646 ZNF649 ZNF652 ZNF655 ZNF66 ZNF672
ZNF678 ZNF687 ZNF692 ZNF697 ZNF704 ZNF71 ZNF710 ZNF737 ZNF740 ZNF746 ZNF766 ZNF768 ZNF770 ZNF777 ZNF780B ZNF787 ZNF792 ZNF8 ZNF804A ZNF805 ZNF823 ZNF827 ZNF865 ZNF891 ZNRF1
ZNRF2 ZNRF3 ZPR1 ZRANB2 ZSCAN22 ZSCAN25 ZSCAN29 ZSWIM1 ZSWIM4 ZSWIM6 ZSWIM8 ZXDB ZXDC ZYG11B ZZZ3

Targets supported by HITS-CLIP, PAR-CLIP, TRAP, qCLASH (1):
- MYC (MYC proto-oncogene, bHLH transcription factor)

Targets supported by HITS-CLIP, PAR-CLIP, qCLASH (526):
ABL2, ACADVL, ACE, ADO, AFDN, AGFG1, AGO3, AJUBA, ALG3, ALG9, ANKHD1, ANKRD33B, ANKRD52, AP3D1, APEH, API5, ARFGEF2, ARHGAP23, ARHGEF40, ARID2, ARIH1, ARL8A, ARPC3, ARPP19, ARRDC3
